Organism: Danio rerio
Source: FishEnrichr library Phenotype GeneRIF Predicted zscore
Set type: genes predicted for the term from their co-expression with genes already linked to it

Genes (100):
ackr3b adgra2 ajuba alcama amotl2a angptl2b arf1 ascl1a boc cav1 cdh2 cdh5 cdkn1ca cdon cemip2 col18a1a col4a5 col4a6 creb3l2 cxcl12b dla dlc dld dusp6 ednraa
efnb2b egfl7 epha4a ephb4a ephb4b ewsr1a fbn3 fgf3 fgfr2 flncb flt4 foxc1a foxc1b fras1 frem1b frem3 fzd2 fzd7a gas6 gata6 gli1 gli2a gli2b gpc4 greb1
hapln1a hmcn2 hoxd4a igf2bp1 ism1 jam3b krt8 lama1 lama5 lamb1a lfng mdka meis1b meis3 meox1 mmp15b myh10 naca net1 nkx2.7 notch1b notch3 nrarpa pard6gb pdgfra
plod1a ptch2 rock2a rpl22 rpl36 sec31a slit3 smad1 smo sox11a sox9a sulf1 tbx1 tbx20 tie1 tmem88a unc45b vangl2 vclb wls wnt5b yap1 zbtb16a zeb1b znf503

Gene list: endocardial cell differentiation
